Organism: Homo sapiens
Source: DSigDB
Evidence: approved drug, ChEMBL activity

Targets (1):
- NFE2L2 (NFE2 like bZIP transcription factor 2): Potency 16.4 nM

Compound: RIMEXOLONE
